Organism: Homo sapiens
Source: Harmonizome dataset GO Biological Process Annotations 2015
Set type: biological process

Genes (64):
- MYD88 (MYD88 innate immune signal transduction adaptor)
- UBC (ubiquitin C)
- UBE2N (ubiquitin conjugating enzyme E2 N)
- ATF2 (activating transcription factor 2)
- DUSP6 (dual specificity phosphatase 6)
- IRAK4 (interleukin 1 receptor associated kinase 4)
- RIPK2 (receptor interacting serine/threonine kinase 2)
- NFKBIA (NFKB inhibitor alpha)
- TRAF6 (TNF receptor associated factor 6)
- RPS6KA1 (ribosomal protein S6 kinase A1)
- MAP3K7 (mitogen-activated protein kinase kinase kinase 7)
- MAPK8 (mitogen-activated protein kinase 8)
- MAP2K7 (mitogen-activated protein kinase kinase 7)
- MAPK10 (mitogen-activated protein kinase 10)
- IRAK2 (interleukin 1 receptor associated kinase 2)
- DUSP3 (dual specificity phosphatase 3)
- RELA (RELA proto-oncogene, NF-kB subunit)
- PELI1 (pellino E3 ubiquitin protein ligase 1)
- IKBKG (inhibitor of nuclear factor kappa B kinase regulatory subunit gamma)
- NOD1 (nucleotide binding oligomerization domain containing 1)
- CDK1 (cyclin dependent kinase 1)
- MAP2K3 (mitogen-activated protein kinase kinase 3)
- PPP2R5D (protein phosphatase 2 regulatory subunit B'delta)
- ATF1 (activating transcription factor 1)
- MAP3K1 (mitogen-activated protein kinase kinase kinase 1)
- CREB1 (cAMP responsive element binding protein 1)
- MAPK9 (mitogen-activated protein kinase 9)
- ELK1 (ETS transcription factor ELK1)
- IKBKB (inhibitor of nuclear factor kappa B kinase subunit beta)
- MAPK14 (mitogen-activated protein kinase 14)
- UBB (ubiquitin B)
- TLR10 (toll like receptor 10)
- TAB2 (TGF-beta activated kinase 1 (MAP3K7) binding protein 2)
- DUSP7 (dual specificity phosphatase 7)
- NFKB1 (nuclear factor kappa B subunit 1)
- MAPKAPK2 (MAPK activated protein kinase 2)
- MAPKAPK3 (MAPK activated protein kinase 3)
- RPS27A (ribosomal protein S27a)
- MAPK1 (mitogen-activated protein kinase 1)
- RPS6KA2 (ribosomal protein S6 kinase A2)
- NFKB2 (nuclear factor kappa B subunit 2)
- MAP2K4 (mitogen-activated protein kinase kinase 4)
- DUSP4 (dual specificity phosphatase 4)
- NOD2 (nucleotide binding oligomerization domain containing 2)
- CHUK (component of inhibitor of nuclear factor kappa B kinase complex)
- IRAK1 (interleukin 1 receptor associated kinase 1)
- FOS (Fos proto-oncogene, AP-1 transcription factor subunit)
- MAPK11 (mitogen-activated protein kinase 11)
- NFKBIB (NFKB inhibitor beta)
- MAPK3 (mitogen-activated protein kinase 3)
- TAB3 (TGF-beta activated kinase 1 (MAP3K7) binding protein 3)
- MAP2K1 (mitogen-activated protein kinase kinase 1)
- MEF2C (myocyte enhancer factor 2C)
- PELI2 (pellino E3 ubiquitin protein ligase family member 2)
- MEF2A (myocyte enhancer factor 2A)
- JUN (Jun proto-oncogene, AP-1 transcription factor subunit)
- RPS6KA3 (ribosomal protein S6 kinase A3)
- MAP2K6 (mitogen-activated protein kinase kinase 6)
- MAPK7 (mitogen-activated protein kinase 7)
- RPS6KA5 (ribosomal protein S6 kinase A5)
- MAP2K2 (mitogen-activated protein kinase kinase 2)
- TAB1 (TGF-beta activated kinase 1 (MAP3K7) binding protein 1)
- TLR5 (toll like receptor 5)
- UBA52 (ubiquitin A-52 residue ribosomal protein fusion product 1)

Set: toll-like receptor 5 signaling pathway
Any series of molecular signals generated as a consequence of binding to toll-like receptor 5. (Gene Ontology, GO_0034146)
Link: http://amigo.geneontology.org/amigo/term/GO:0034146
